CREB1 (cAMP responsive element binding protein 1) (part 4 of 9)
Homo sapiens, UniBind robust binding sites

Method: ChIP-seq peaks with a well-placed motif match, within 1000 bases of a transcription start site; from most of the collection's experiments

Genes with a site, most supported first, continued:
KLHL22, P2RX6, ENSG00000284130, YDJC, YPEL1, LRRC75B, SGSM1, ZNRF3, TBC1D10A, ENSG00000230866, CSNK1E, KDELR3, DMC1, CBX7, TOB2, ENSG00000289841, WBP2NL, NDUFA6, NDUFA6-DT, AL021878.2, TTLL1, MIR6821, PANX2, SBF1, BHLHE40-AS1,
PRRT3-AS1, VHL, MKRN2OS, NUP210, HACL1, BTD, ANKRD28, LOC105376975, UBE2E2, UBE2E2-DT, UBE2E1, LRRFIP2, CTNNB1, ENSG00000186448, ENSG00000233509, ZNF502, LARS2, LZTFL1, AC099782.2, CCDC12, SMARCC1, CDC25A, NCKIPSD, P4HTM, LOC124909376,
RPL29, PDHB, KBTBD8, AC020655.1, NSUN3, DHFR2, AC026100.1, CLDND1, CLDND1-AS1, NIT2, TMEM45A, ALCAM, USF3, ARHGAP31-AS1, STXBP5L, AC072026.2, ZNF148, ENSG00000289324, LOC105374088, ABTB1, ATP2C1, NUDT16-DT, DNAJC13, UBA5, ACAD11,
PCCB, STAG1, STAG1-DT, SLC35G2, ARMC8, CLSTN2, PLSCR2, PLSCR1, MBNL1, MBNL1-AS1, ENSG00000289885, SSR3, ENSG00000240875, ENSG00000289409, RSRC1, GOLIM4, AC069243.1, TERC, Telomerase-vert, ACTRT3, AC078802.1, GPR160, NCEH1, AC108667.2, ZMAT3,
PIK3CA, PIK3CA-DT, PEX5L, PEX5L-AS2, FXR1, LIPH, LOC102724877, DLG1, ZNF141, ENSG00000251535, AC079140.6, LETM1, POLN, HAUS3, ENSG00000290263, CFAP99, HTT, S100P, ENSG00000279859, TBC1D14, AC097382.3, GRPEL1, SMIM20, RBPJ, RHOH,
NIPAL1, CNGA1, DCUN1D4, SNORA26, DANCR, MIR4449, LNX1, EXOC1-AS1, CEP135, REST, SCARB2, FAM47E, MRPL1, RASGEF1B, ENSG00000284516, ENOPH1, ABCG2, HERC3, AC019131.1, METAP1, CYP2U1, PLA2G12A, AFG2A, NUDT6, PGRMC2,
ENSG00000145391, GUSBP5, MND1, HMGB2, ENSG00000288728, SNX25, CCDC110, ENSG00000249679, LPCAT1, ENSG00000272057, LOC646012, TARS1, ENSG00000249572, DNAJC21, SPEF2, NADK2, NIPBL, NIPBL-DT, CPLANE1, CPLANE1-AS1, TTC33, PRKAA1, ENSG00000288911, ANXA2R, ANXA2R-AS1,
C5orf34, AC114956.1, SNX18, CCNO, SETD9, SREK1IP1, CWC27, ERBIN, TNPO1, HEXB, NSA2, GFM2, IQGAP2-AS1, AP3B1, ARSB, TENT2, RPS23, ENSG00000205464, CETN3, CETN3-AS1, AC123595.1, AC123595.2, MCTP1, ARSK, SKIC3,
ENSG00000272523, ENSG00000289260, TMEM232, STARD4-AS1, DCP2, SEMA6A, SNX2, LMNB1-DT, SLC12A2, ENSG00000197536, ENSG00000283782, RAD50, AC005355.1, ENSG00000287067, AC106791.2, RNU6-1148P, IK, NDUFA2, MIR3655, ENSG00000288892, RELL2, FCHSD1, NR3C1, YIPF5, TCERG1,
FAXDC2, MRPL22, AC134043.2, RARS1, FGF18, ENSG00000289170, PDLIM7, MGAT4B, ZFP62, TRIM41, MIR4638, RACK1, SNORD95, DUSP22, ENSG00000287265, BPHL, LYRM4-AS1, SLC35B3, SIRT5, CD83, DEK, H4C4, LOC101928743, GPR89P, H3C11,
ZSCAN31, ENSG00000289467, ENSG00000290051, ZKSCAN3, HLA-F, ENSG00000225864, ENSG00000270604, PPP1R10, HCG27, AL662844.4, MICA, DDX39B, DDX39B-AS1, SNORD84, RNF5, AGPAT1, B3GALT4, SMIM29, SMIM29-AS1, NUDT3, MAPK14, KCTD20, PXT1, PPIL1, C6orf89,
RNF8, CCDC167, OARD1, ATP6V0CP3, KLHDC3, MEA1, ENSG00000231881, EFHC1, FBXO9, SMAP1, IRAK1BP1, AL356776.2, IBTK, NT5E, CGA, SLC35A1, KLHL32, MMS22L, MIR2113HG, FBXL4, CCNC, PDSS2, AFG1L, FOXO3, ZBTB24,
ZBTB24-DT, FIG4, AK9, SLC60A2, SLC60A2-DT, FYN-DT, ENSG00000228624, SMPDL3A, KIAA0408, AL355881.1, ENSG00000220412, LATS1, LOC645967, NUP43, DCPH1, RMND1, ARID1B, MIR4466, DYNLT1, AL109933.5, ENSG00000261420, AL354892.2, FAM120B, ADAP1, GPR146,
ENSG00000225981, INTS1, SDK1, WIPI2, ACTB, ZNF12, BZW2, HOXA1, HOXA-AS3, CREB5, ENSG00000290065, STK17A, URGCP, URGCP-MRPS24, POLD2, NACAD, C7orf57, NSUN5, HIP1, SEMA3C, RPL7P30, CLDN12, ENSG00000273299, CDK6, CDK6-AS1,
CASD1, SLC25A13, PTCD1, CPSF4, ZNF789, ZNF655, ENSG00000272647, ZSCAN25, ZNF3, ACHE, SH2B2, ALKBH4, LRWD1, MIR5090, PUS7, CCDC71L, CAV1, IQUB, ZNF800, NRF1, AC078846.1, CALD1, STMP1, TRIM24, ZC3HAV1,
KDM7A, KDM7A-DT, ENSG00000286171, AC073140.2, ATP6V0E2, REPIN1, AGAP3, ENSG00000239911, PAXIP1, PAXIP1-DT, RNF32-DT, RNF32, ENSG00000249898, FAM167A, CTSB, CSGALNACT1-AS1, INTS10, PPP3CC, LOC105379321, RHOBTB2, CHILL1, EBF2, CLU, KIF13B, BRF2,
DDHD2, AC084024.4, TACC1, TCIM, GOLGA7, RNF170, HOOK3, MIR4469, ARMC1, MYBL1, TRAM1, LACTB2-AS1, LACTB2, XKR9, ENSG00000285579, STAU2, GDAP1, LOC124901966, TRIQK, RAD54B, VIRMA, VIRMA-DT, ESRP1, MTDH, AP002982.2,
ENSG00000253669, RAD21, RAD21-AS1, MIR3610, DNAAF11, NDRG1, GLI4, PYCR3, SCRIB, OPLAH, EXOSC4, AC109322.1, MIR6847, ENSG00000290230, CYC1, DGAT1, ZNF251, ZNF517, SH3GL2, CDKN2B, B4GALT1, B4GALT1-AS1, IL11RA, GBA2, RGP1,
PIP5K1B, PTAR1, ABHD17B, C9orf85, GNA14-AS1, KIF27, AL353752.2, ENSG00000289123, CENPP, NOL8, FAM120A, SLC71A2, PCAT7, ANKS6, TEX10, NIPSNAP3A, FKTN, FKTN-AS1, KLF4, ASTN2, TRAF1, RAB14, GSN, SCAI, AL360268.1,
BBLN, CRAT, PTPA, C9orf78, USP20, RAPGEF1, SURF1, SURF2, RNU6ATAC, MRPS2, PIERCE1, LINC02846, GPSM1, DKFZP434A062, DNLZ, SNHG7, SNORA17A, SNORA17B, ENSG00000281808, BX255925.4, MT-ND1, MT-TL1, MT-TI, MT-TQ, MT-TM,
TCEANC, PIR, REPS2, SMS, PRDX4, ENSG00000238123, CASK, KRABD4, RP2, PORCN, PORCN-DT, GRIPAP1, ENSG00000288053, GPKOW, ENSG00000289245, PRICKLE3, SMC1A, RIBC1, APEX2, USP51, ENSG00000288739, SPIN4, NONO, CHIC1, MAP2K4P1,
ENSG00000215105, BRWD3, LOC124905202, CHM, TIMM8A, BTK, RPL36A, RPL36A-HNRNPH2, ARMCX5, ARMCX5-GPRASP2, TCEAL1, ACSL4, ENSG00000289365, PAK3, SEPTIN6, ZBTB33, LAMP2, MEMO1P4, XIAP, MOSPD1, IDS, ZNF185, NAA10, TAFAZZIN, UBL4A,
SPRY3, TMLHE, ZFY, DDX3Y, EIF1AY, TTTY10, KLHL17, VWA1, ARHGEF16, TPRG1L, AL513320.1, PER3, MIR34AHG, LNCTAM34A, SRM, MTOR, UBIAD1, VPS13D, DHRS3, ENSG00000235084, ENSG00000237301, PLEKHM2, SPEN, SPEN-AS1, MRTO4,
EMC1, SLC66A1, AKR7A2, CAPZB, KIF17, SH2D5, AL663074.1, HP1BP3, LINC00339, LINC01635, ENSG00000289694, ZBTB40, ID3, IFNLR1, RCAN3, ENSG00000284657, STMN1, PAFAH2, ENSG00000289452, EYA3, YTHDF2, ENSG00000289291, SRSF4, KHDRBS1, TXLNA,
MTMR9LP, HDAC1, RNF19B, MNMIP1, OSCP1, MANEAL, RRAGC, RRAGC-DT, HEYL, BMP8B, LOC101929536, ENSG00000287587, ZNF691, ZNF691-DT, TMEM125, TOE1, MUTYH, AKR1A1, EPS15-AS1, CPT2, NDC1, PCSK9, HSD52, NFIA, PGM1,
LINC01359, SGIP1, SERBP1, GADD45A, CRYZ, TYW3, ACADM, ENSG00000230863, SPATA1, GNG5, CTBS, ENSG00000284882, SYDE2, AC092807.3, HS2ST1, RPAP2, GLMN, FNBP1L, ARHGAP29, ABCD3, AC118469.2, TLCD4, TLCD4-RWDD3, TRMT13, SASS6,
SLC30A7, DPH5, DPH5-DT, SLC25A24, AL359258.2, AL356488.2, SCARNA2, GNAT2, GSTM3, KCNC4, KCNC4-DT, CEPT1, DRAM2, INKA2, INKA2-AS1, MOV10, ATP1A1-AS1, RNVU1-23, RNVU1-15, HJV, PRKAB2, ENSG00000180867, AC242426.2, CHD1L, ACP6,
ENSG00000289457, PIP5K1A, PSMD4, AL391069.1, S100A16, IL6R, KCNN3, SHC1, EFNA1, SLC25A44, PEA15, DEDD, PPOX, ENSG00000290115, NR1I3, NOS1AP, MGST3, ENSG00000229612, FIRRM, METTL18, FAM20B, DHX9, ENSG00000287808, LAMC1, ENSG00000289099,
ZBTB41, ENSG00000290127, ENSG00000290125, ZNF281, ACTG1P25, ENSG00000291234, ENSG00000286619, PFKFB2, CD46, ENSG00000289071, LPGAT1, LPGAT1-AS1, BATF3, RPS6KC1, SMYD2, SLC30A10, DUSP10, TP53BP2, ENSG00000288999, LBR, ENAH, ENSG00000289602, H3-3A, ENSG00000272562, ACBD3,
LIN9, RHOU, NTPCR, SLC35F3, LNCATV, SCCPDH, ZNF496, AL357833.1, FBH1, ANKRD16, ENSG00000238266, LINC00706, ENSG00000285845, GATA3-AS1, ENSG00000289920, DHTKD1, SEPHS1, ENSG00000289585, CACNB2, MIR1915, MIR1915HG, SKIDA1, COMMD3, COMMD3-BMI1, SPAG6,
THNSL1, PDSS1, SELENOOLP, ENSG00000279212, WAC, ENSG00000254635, ZEB1, ZEB1-AS1, ENSG00000289412, CCNY, ENSG00000271335, ZNF33B, LOC105378268, NCOA4, CISD1, AL133551.1, RPL12P8, HERC4, FAM241B, PSAP, MICU1, MRPS16, ENSG00000227540, AC073389.1, NDST2,
ENSG00000272916, AP3M1, KAT6B, ANXA11, CFL1P1, IDE, TBC1D12, HELLS, MARVELD1, SCD, ENSG00000231188, AC010789.2, FBXW4, HPS6, ENSG00000272933, SLK, ENSG00000289744, LOC102724351, CFAP43, ADRB1, HSPA12A, RGS10, BAG3, FAM24B, C10orf88B,
UROS, EBF3, PWWP2B, IFITM3, AC136475.5, PHRF1, IRF7, DEAF1, TMEM80, CD151, ENSG00000289518, LINC02709, CTR9, SAAL1, ENSG00000255254, UEVLD, HTATIP2, FANCF, PAX6, QSER1, FBXO3, SLC1A2, CD82, AMBRA1, PTPMT1,
CNOT12, AP000781.1, LINC02739, TMEM109, TMEM109-DT, TKFC, DDB1, LOC105369329, INTS5, ZBTB3, TMEM223, DNAJC4, ESRRA, MEN1, SAC3D1, POLA2, ENSG00000285816, AP000944.6, SLC25A45, SCYL1, ENSG00000290026, AP5B1, OVOL1, TMEM151A, AP001107.3,
DPP3, ENSG00000255517, RBM4B, SPTBN2, TOP6BL, GRK2, GSTP1, LRP5, LTO1, FADD, CTTN, ENSG00000246889, SHANK2, NADSYN1, P2RY6, LIPT2, LIPT2-AS1, NEU3, THAP12, GVQW3, CAPN5, MYO7A, PCF11, CHORDC1, ENSG00000280367,
FUT4, ARHGAP42, ARHGAP42-AS1, CEP126, WTAPP1, ALG9, USP28, PCSK7, RNF214, ATP5MG, AP001267.1, ENSG00000285827, AP001267.2, AP004609.1, SORL1, HSPA8, AP000926.2, ROBO3, HYLS1, ST3GAL4, PRDM10, PRDM10-DT, ENSG00000256902, AC005865.2, ENSG00000291189,
RN7SL391P, SCNN1A, ATN1, MIR200CHG, EMG1, PHB2, ENSG00000290146, LPCAT3, ETV6, HEBP1, HTR7P1, AC023790.2, PYROXD1, RASSF8, RASSF8-AS1, ENSG00000257906, RPAP3, ENSG00000257433, ASB8, DDX23, TUBA1A, TUBA1C, ENSG00000258101, DNAJC22, SPATS2,
BCDIN3D, LIMA1, SMAGP, HOXC13, HOXC4, ENSG00000273046, DGKA, ERBB3, HSD17B6, PRIM1, LRP1, COXFA4L2, INHBE, MARCHF9, LRIG3, LRIG3-DT, RXYLT1, AC135279.4, ENSG00000255866, LGR5, FAABTP, LINC01619, MRPL42, USP44, AMDHD1,
CCDC38, LTA4H, CDK17, BLTP3B-DT, AC063948.1, CKAP4, ENSG00000258072, SSH1, SVOP, ENSG00000279630, PPTC7, SH2B3, ALDH2, DDX54, RITA1, DRC10, RPLP0, PXN-AS1, PXN, ENSG00000286493, ANAPC5, CFAP251, LINC02985, RSRC2, KNTC1,
OGFOD2, ENSG00000256028, KMT5A, RILPL2, LINC00939, LINC02826, SLC15A4, LINC02361, ZNF605, LOC124903064, IL17D, AL161772.1, EEF1AKMT1, ZDHHC20, TNFRSF19, MTMR6, CDK8, ENSG00000261485, POMP, ENSG00000289569, KATNAL1, N4BP2L1, ENSG00000288767, DNAJC15, SMIM2-AS1,
ESD, LPAR6, ATP7B, ALG11, KLF5, COMMD6, UCHL3, ENSG00000261553, MYCBP2-AS1, OBI1, RBM26, RBM26-AS1, MIR17HG, CLYBL, EFNB2, CARS2, TUBGCP3, ATP11A, ENSG00000274922, LAMP1, ADPRHL1, TEP1, ENSG00000259060, ANG, METTL17,
HNRNPC, METTL3, CDH24, LOC105370705, BCL2L2, SDR39U1, ENSG00000258744, BAZ1A-AS1, BAZ1A, NFKBIA, MIPOL1, PRPF39, PRPF39-DT, KLHDC1, TMX1, PTGER2, ENSG00000289424, FERMT2, AL163953.1, JKAMP, L3HYPDH, PRKCH, WDR89, LOC105370532, CHURC1-FNTB,
CHURC1, FNTB, LINC02324, SIPA1L1, LOC124903342, RGS6, MIDEAS-AS1, ZC2HC1C, STON2, SEL1L, TDP1, AK7, ENSG00000289049, AL049840.4, ATP5MJ, ADSS1, MKRN3, MTMR10, ENSG00000259720, LPCAT4, ZNF770, LINC01852, FSIP1, LOC105370941, GPR176-DT,
ENSG00000137843, KNSTRN, LOC105370791, MAPKBP1, TUBGCP4, ZSCAN29, SERINC4, HYPK, GOLM2, ENSG00000289277, CTDSPL2, ENSG00000259595, SQOR, TMOD3, MYO5A, RAB27A, TEX9, CCNB2, VPS13C, ENSG00000259251, LACTB, CA12, OAZ2, HACD3, SLC24A1,
INTS14, RAB11A, AC116913.1, SMAD3, NEO1, SCAMP5, ENSG00000259562, TMED3, BTBD1, MIR4515, ZSCAN2, ENSG00000176700, ENSG00000291159, SEC11A, MFGE8, PLIN1, ENSG00000259441, SEMA4B, ZNF774, MAN2A2, UNC45A, VPS33B, VPS33B-DT, AC068831.6, ENSG00000284946,
NR2F2, MEF2A, PIGQ, ENSG00000282907, RAB40C, UBE2I-AS1, PKD1, MIR3180-5, RAB26, ABCA17P, TBC1D24, AC004233.1, AC004233.2, IL32, AJ003147.1, LINC00921, ENSG00000290183, ZNF263, ENSG00000263212, IFT38, UBALD1, ERCC4, GPRC5B, ABCA15P, UQCRC2,
AC092119.2, IL4R, AC106739.1, ATP2A1, ATP2A1-AS1, SLC7A5P1, ENSG00000288632, AC009133.4, ZNF768, ENSG00000278922, SRCAP, SRCAP-AS1, AC026471.4, RUSF1, RUSF1-DT, ENSG00000290413, NOD2, ADGRG3, TK2, NOL3, AC020978.4, PLA2G15, SLC7A6OS, PRMT7, ZFP90,
NOB1, MTSS2, ENSG00000260156, VAC14, MLKL, LINC01229, DYNLRB2, ENSG00000259867, MPHOSPH6, ENSG00000261029, GALNS, TRAPPC2L, SLC22A31, VPS9D1, ZNF276, TLCD3A, AC087392.5, SLC43A2, TLCD2, AC099684.3, SMG6, ENSG00000289388, SGSM2, ASPA, UBE2G1,
TXNDC17, KIAA0753, LOC122526780, ENSG00000274114, ENSG00000290366, ACADVL, CLDN7, ENSG00000262302, PLSCR3, CHRNB1, RNF227, RANGRF, AC135178.4, RNF222, DNAH9, SNHG29, ENSG00000277108, ZNF624, AC098850.2, NT5M, LLGL1, SHMT1, MAPK7, ALDH3A2, AC068418.1,
LINC02693, TMEM97, UNC119, PIGS, TLCD1, NEK8, MYO18A, ANKRD13B, AC023389.1, MIR193A, COPRS, MYO1D, TAF15, AC015849.2, LHX1, LHX1-DT, ACACA, DUSP14, CISD3, RPL19, ENSG00000265460, MED1, STARD3, PNMT, IKZF3,
KRT10-AS1, P3H4, FKBP10, KAT2A, KCNH4, EZH1, VPS25, VAT1, WHSC1L2P, ENSG00000261514, GPATCH8, MAPT, KANSL1-AS1, WNT3, ITGB3, ENSG00000259753, HOXB13, ZNF652-AS1, ITGA3, PICART1, AC002401.4, COL1A1, AC005920.4, TOM1L1, PCTP,
ENSG00000280233, ENSG00000229590, TSPOAP1-AS1, SEPTIN4, RNVU1-34, USP32, BCAS3, ACE, MAP3K3, SMARCD2, ENSG00000271779, RGS9, CEP112, HELZ, ENSG00000266473, PSMD12, ARSG, SOX9, JPT1, NUP85, TMEM94, ERLN, GALK1, UNC13D, TRIM47,
UBALD2, TNRC6C, SOCS3-DT, TIMP2, TBC1D16, CCDC40, PVALEF, CEP131, TEPSIN, NDUFAF8, ENSG00000289182, MIR6787, YES1, AP000894.4, ENSG00000262001, TWSG1, TWSG1-DT, TUBB6, LDLRAD4, SS18, GAREM1, SETBP1-DT, ATP5F1A, DYM, ACAA2,
SCARNA17, ENSG00000252139, ENSG00000267322, SMAD4, ENSG00000289868, POLI, ENSG00000277324, AC015819.2, ZNF516-AS1, POLRMT, SBNO2, GADD45B, THOP1, NCLN, DOHH, ENSG00000266959, ENSG00000279590, UBXN6, MIR7-3HG, MIR7-3, CERS4, MARCHF2, ENSG00000266950, ICAM4-AS1, ICAM3,
KRI1, YIPF2, TIMM29, DOCK6, ECSIT, ZNF491, AC008543.5, ZNF20, ZNF799, ENSG00000268744, CALR, TRMT1, NACC1, ENSG00000213253, C19orf53, AC008686.1, ENSG00000267519, LOC124904642, ENSG00000266913, MIR639, MIR1470, CHERP, AC008764.6, PGLS, PGLS-DT,
FCHO1, RPL18A, MAST3, PIK3R2, ENSG00000268173, PDE4C, FKBP8, SLC25A42, PBX4, ZNF682, ZNF429, ZNF599, KMT2B, ENSG00000280194, ZNF345, ZNF383, SPINT2, AC067969.2, EID2B, AC011500.3, EID2, DYRK1B, SERTAD1, AC010271.2, SHKBP1,
AXL, CCDC97, LOC105372401, PHLDB3, NKPD1, SIX5, DMWD, SAE1, FTL, LHB, RRAS, ETFB, ENSG00000269403, ZNF616, ZNF836, ENSG00000267827, AC010320.1, ZNF610, ZNF347, ZNF761, TPM3P9, ZNF813, ENSG00000228323, CACNG7, CNOT3,
LENG1, ZNF580, AC006116.9, ZNF542P, ZNF582, ZNF582-DT, ZNF583, ZNF530, ZNF256, ZNF606, ZNF606-AS1, ZSCAN18, LOC124904784, TMEM18-DT, AC108488.1, RNF144A, MBOAT2, ENSG00000290023, TAF1B, ODC1, ENSG00000257135, KCNF1, RHOB, ENSG00000289567, DTNB,
TMEM214, EHD3, HEATR5B, GPATCH11, CDC42EP3, MTA3, SOCS5, ENSG00000222005, EPCAM, CCDC88A, PNPT1, FANCL, AC007250.1, PAPOLG, PUS10, PEX13, ENSG00000212978, DEMA1, EHBP1, AC012368.1, SLC1A4, ACTR2, ENSG00000273763, MEIS1, TEX261,
LOC105374796, ENSG00000258881, ZNF638, ENSG00000289615, RAB11FIP5, AC010913.1, TPRKB, ENSG00000257800, TTC31, CCDC142, TACR1-AS1, TACR1, TMSB10, AC022210.2, TGOLN2, ENSG00000290110, KDM3A, RPIA, CNNM4, VWA3B, AC079447.1, C2orf15, MAP4K4, IL1R1, SULT1C4,
AC110769.2, INSIG2, LIMS2, AMMECR1L, HS6ST1, VMA22, IMP4, LINC03124, CCNT2, ENSG00000224043, RAB3GAP1, MCM6, ZEB2, ENSG00000273537, ENSG00000277444, ACVR2A, EPC2, RBM43, MARCHF7, AC009961.1, DPP4, ENSG00000230918, GALNT3, AC009495.3, NOSTRIN,
SSB, SP5, LINC01124, ENSG00000234350, GAD1, OLA1, ATF2, MIR933, AC096649.1, OSBPL6, SESTD1, DNAJC10, NCKAP1, FSIP2, ENSG00000226747, SLC40A1, INPP1, GTF3C3, ANKRD44, ENSG00000225979, MARS2, SGO2, AC080075.1, SPAG16, ENSG00000196096,
RPL37A, RPL37A-DT, TNS1, RNF25, STK36, MIR4268, ARMC9, AC017104.3, AGAP1, GBX2, GBX2-AS1, ENSG00000283635, HDAC4, HDAC4-AS1, GPR35, FARP2, C20orf96, NSFL1C, ENSG00000226644, ENSG00000286022, AL121899.4, ZNF343, ENSG00000256566, ATRN, CENPB,
SMOX, ENSG00000252096, SHLD1, AL050403.2, SEL1L2, MACROD2, ENSG00000279164, CST3, PYGB, NINL, TPX2, ENSG00000289492, XKR7, SNTA1, ENSG00000235214, MROH8, AL109614.1, SACK1D, MAFB, PLCG1, PLCG1-AS1, MYBL2, SYS1, SYS1-DBNDD2, UBE2C,
SLC12A5, SLC12A5-AS1, AL137078.2, CSE1L, CSE1L-DT, NFATC2, MC3R, RBM38, SYCP2, HELZ2, TCEA2, MYT1, AJ009632.2, USP25, BTG3, ATP5PF, GABPA, APP-DT, CCT8, MIS18A, DOP1B, MORC3, AP000692.2, BACE2, MIR3197,
PFKL, SSR4P1, MIR6815, C21orf58, PCNT, DGCR8, TMEM191A, SNAP29, PI4KA, ENSG00000285314, PPM1F, IGLV1-51, CHEK2, C22orf31, AC004882.3, CASTOR1, SMTN, RNF185, MIR3928, DRG1, EIF4ENIF1, AL096701.4, SFI1, DEPDC5, ENSG00000236054,
ENSG00000287236, ENSG00000231467, NPTXR, SYNGR1, RPS19BP1, ENSG00000261202, EP300-AS1, TEF, RRP7A, TTLL12, PARVG, RTL6, PRR5, PRR5-ARHGAP8, NUP50, NUP50-DT, LOC124905134, ZBED4, ALG12, CRELD2, MOV10L1, TYMP, CIMAP1B, JAGN1, IRAK2,
SEC13, TAMM41, IQSEC1, CHCHD4, TMEM43, EAF1, METTL6, OSBPL10, ZNF860, CMTM8, AC097639.1, PDCD6IP, PDCD6IP-DT, EXOG, NKTR, ZNF852, NBEAL2, UQCRC1, USP4, DAG1, APEH, LOC101928965, DUSP7, TASOR, ARHGEF3,
AC097358.2, DNASE1L3, CEP15, PTPRG-AS1, MAGI1, FAM86DP, LINC02018, AC109129.1, NFKBIZ, ABHD10, SIDT1, POLQ, EAF2, IQCB1, ENSG00000229048, PODXL2, ENSG00000285600, SEC61A1, ENSG00000249846, NUDT16, ANAPC13, CEP63, DBR1, ESYT3, LINC01391,
RASA2, U2SURP, U2SURP-AS1, CHST2, C3orf80, IL12A-AS1, TTC14, TTC14-DT, DVL3, THPO, ENSG00000289500, TMEM41A, TMEM41A-DT, NMRAL2P, CCDC50, LINC02028, PAK2, DLG1-AS1, RPL35A, CPLX1, AC147067.1, MXD4, TNIP2, ADD1, HTT-AS,
RGS12, ABLIM2, ENSG00000290015, ZNF518B, ENSG00000287154, NKX3-2, ZBED11, ENSG00000288606, STIM2, STIM2-AS1, KLHL5, N4BP2, ENSG00000205794, RNA5SP160, TEC, AC104066.4, RASL11B, FIP1L1, ENSG00000282278, CHIC2, ENSG00000287534, PPAT, HOPX, AC069307.1, GRSF1,
NAAA, COPS4, ABRAXAS1, MAPK10, HERC5, PYURF, PIGY, PIGY-DT, TIGD2, RAP1GDS1, ENSG00000214559, ENSG00000289532, PPP3CA, PPP3CA-DT, SLC9B2, LINC02945, FAM241A, NEUROG2, NEUROG2-AS1, FAT4, MAML3, SCOC, ENSG00000196951, ELMOD2, RNF150,
LSM6, RN7SL446P, FHDC1, ENSG00000287642, RAPGEF2, FAM218A, MSMO1, PALLD, AGA, WWC2, WWC2-AS2, ACSL1, SLC25A4, CFAP97, CYP4V2, FLJ38576, EXOC3, ENSG00000221990, ENSG00000188002, SDHAP3, LOC100419318, CCT5, ATPSCKMT, OTULINL, ANKH,
BASP1, BASP1-AS1, ZFR, AC034223.1, ENSG00000286656, ENSG00000289206, ENSG00000251131, NNT, ENSG00000248092, NDUFS4, CCNO-DT, IL6ST, IL6ST-DT, LINC02057, ENSG00000269961, PIK3R1, CCDC125, FAM151B, FAM151B-DT, MIR2277, PAM, ENSG00000271849, STARD4, ARL14EPL, ENSG00000249494,
HSD17B4, ENSG00000248752, ALDH7A1, PHAX, ISOC1, CDC42SE2, FSTL4, TCF7, C5orf24, TGFBI, VTRNA2-1, Vault-3, DNAJC18, STING1, AC005618.1, RNF14, IRGM, EBF1, LINC02202, LINC01847, LINC01366, ENSG00000288615, RPL26L1, RPL26L1-AS1, ATP6V0E1,
MSX2, PFN3, ENSG00000246334, ZNF879, RUFY1, TBC1D9B, MAPK9, ENSG00000250222, SERPINB1, SERPINB9, SERPINB6, LINC01011, NQO2, NQO2-AS1, ENSG00000271361, ENSG00000288612, PSMG4, TGILR, TMEM14C, SMIM13, NOL7, ENSG00000261071, MCUR1, DTNBP1, MYLIP,
KIF13A, KIAA0319, CARMIL1, TRIM38, H3C3, H2BC6, ENSG00000283064, H3C6, BTN2A1, HCG11, HMGN4, LOC105374988, ENSG00000290009, POM121L2, H4C12, PGBD1, GABBR1, AL645939.4, MRPS18B, DHX16, HCP5, ENSG00000233902, GPANK1, CSNK2B, CLIC1,
EHMT2, ZBTB12, HLA-DRB1, AL645941.1, ENSG00000289100, ZBTB9, ENSG00000274259, UQCC2, FKBP5, ENSG00000237947, FOXP4-AS1, UBR2, BICRAL, VEGFA, LINC03040, SLC29A1, DRC5, SUPT3H, PAQR8, GSTA4, RN7SK, LOC128031835, SCAT8, KCNQ5-AS1, ENSG00000229862,
SENP6, HMGN3, HMGN3-AS1, ME1, PNISR, ENSG00000228506, USP45, PREP, LINC02532, CD24, GPR6, SLC16A10, KPNA5, ASF1A, MCM9, AL137009.1, FAM184A, HEY2, RNF146, LAMA2, L3MBTL3, EPB41L2, ENPP3, PDE7B, MAP7,
MAP7-AS1, HEBP2, ENSG00000215878, UTRN, SASH1, GINM1, IYD, PLEKHG1, ENSG00000220347, AL355297.2, SERAC1, GTF2H5, RSPH3, TAGAP-AS1, SOD2, RPS6KA2-IT1, MICALL2, SNX8, AC072054.1, AC004895.1, INTS15, VWDE, ETV1, SP8, ENSG00000289109,
ENSG00000288962, LINC02981, HOXA5, NEUROD6, LSM5, ENSG00000287249, TBX20, ENSG00000289335, ANLN, VPS41, MIR6838, ZNF680, ZNF107, CCT6P1, CCT6A2P, CRCP, ENSG00000290090, TYW1, SBDSP1, PMS2P7, STAG3L3, ENSG00000289059, RSBN1L, RUNDC3B, ADAM22,
SRI, AC002456.1, CDK14, ANKIB1, KRIT1, ENSG00000285953, ENSG00000289027, PON2, ENSG00000231170, ARPC1B, ATP5MF, ATP5MF-PTCD1, GIGYF1, AP1S1, NAPEPLD, SRPK2, SYPL1, CTB-30L5.1, CBLL1, CBLL1-AS1, IMMP2L, CAPZA2, TSPAN12, FAM3C, AC000123.1,
ENSG00000279265, ENSG00000292309, ATP6V1F, FLNC-AS1, TSPAN33, STRIP2, ZC3HC1, MEST, BPGM, CYREN, SLC37A3, MRPS33, TRBV13, TRBV14, GSTK1, ENSG00000231840, CASP2, TCAF1, CUL1, AC005229.4, ZNF282, LOC155060, AC073314.1, ATP6V0E2-AS1, LOC728743,
FASTK, ENSG00000240132, ENSG00000290095, AC099552.5, NOM1, PTPRN2, AC100810.3, CLN8, KBTBD11-OT1, FAM86B3P, MSRA, ENSG00000260093, AC034111.2, XKR6, ENSG00000269954, PSD3, CCAR2, AC137579.1, ZNF703, ENSG00000233170, BAG4, LSM1, ANK1, SPIDR, CEBPD,
PCMTD1, ENSG00000228801, LYN, MTFR1, EYA1, TMEM70, JPH1, HNF4G, HEY1, LINC01607, RBIS, CA13, ENSG00000258256, RMDN1, TMEM64, LOC124906712, PIP4P2, SLEAR, LOC101927245, ATP6V1C1, AP003550.1, ENSG00000251003, NUDCD1, ENY2, LINC01609,
SAMD12, ENSG00000281641, ATAD2, ENSG00000253227, TMEM65, ASAP1, ENSG00000225259, ENSG00000280035, THEM6, LNCOC1, AC108002.1, TOP1MT, GSDMD, ZNF252P-AS1, ZNF252P, SMARCA2, RCL1, UHRF2, ZDHHC21, CCDC171, DENND4C, CDKN2A, CDKN2B-AS1, AL449423.1, PIGO,
PIGO-AS1, STOML2, UNC13B, AL133410.2, CFAP95, CFAP95-DT, NMRK1, OSTF1, PRUNE2, GNAQ, TLE1, TLE1-DT, IDNK, NXNL2, AL590705.1, ENSG00000254483, SUGT1P4-STRA6LP, TMOD1, XPA, PALM2AKAP2, TXN, SNX30, SNX30-DT, ZNF883, ENSG00000291094,
SLC31A2, DELEC1, TRIM32, TTLL11, ZBTB34, ST6GALNAC6, ST6GALNAC6-1, DPM2, ENSG00000234771, PTGES2, PTGES2-DT, ASB6, ABL1, BARHL1, TSC1, GFI1B, SURF4, STKLD1, BRD3, OLFM1, TMEM250, SNAPC4, ENSG00000288873, GRIN1, TUBB4B,
DPH7, EHMT1, ARRDC1-AS1, MT-TF, MT-RNR1, MT-TV, MT-RNR2, MT-ND3, MT-ND4, MT-CO3, MT-TG, MT-TR, MT-ND4L, MT-ND5, MT-TH, MT-TS2, MT-TL2, MT-ND6, MT-CYB, MT-TE, PLCXD1, ENSG00000169093, ENSG00000289620, CLCN4, ENSG00000282840,
PHKA2, ENSG00000286724, CXorf58, APOO, ZFX, ZFX-AS1, ARX, TSPAN7, NDUFB11, RBM10, CDK16, ELK1, WAS, OPHN1, PJA1, ERCC6L, HDAC8, ENSG00000285547, NAP1L2, ATP7A, ENSG00000248503, RPS6KA6, TCEAL3, RADX, COL4A5,
COL4A6, ENSG00000279601, ZNF280C, RAP2C, RAP2C-AS1, LOC124905237, DNASE1L1, CMC4, BRCC3, MTCP1, RPS4Y1, AC006040.1, AGRN, RNF223, TTLL10, TTLL10-AS1, SCNN1D, INTS11, CPTP, TNFRSF14, ENSG00000227589, PLEKHG5, NOL9, TAS1R1, PHF13,
ERRFI1, H6PD, CLSTN1, EXOSC10, ENSG00000230337, NPPB, RNU5E-1, AL021155.5, ENSG00000288927, ZBTB17, ENSG00000285853, RCC2, ENSG00000290096, CAMK2N1, RAP1GAP, KDM1A, TEX46, ZNF436, STPG1, CLIC4, TMEM50A, ENSG00000259984, MIR3917, HMGN2, SFN,
TENT5B, WDTC1, ENSG00000224311, ENSG00000233975, IFI6, SESN2, SNHG3, GMEB1, LCK, MARCKSL1, RBBP4, TSLIG1, PHC2, C1orf216, MEAF6, EPHA10, LINC02811, MYCL, MFSD2A, RIMKLA, ZMYND12, PPCS, ERMAP, SVBP, EBNA1BP2,
CFAP57, MIR6733, ELOVL1, ENSG00000288772, ARTN, CCDC24, SLC6A9, LOC107984948, MOB3C, ATPAF1, FAF1, ENSG00000290102, TTC39A-AS1, GLIS1, YIPF1, TCEANC2, TMEM59, TTC4, USP24, DNAJC6, ENSG00000290094, ZRANB2, ZRANB2-DT, MSH4, ADGRL2,
SAMD13, C1orf52, SELENOF, ZNF326, ENSG00000228175, BARHL2, HFM1, BTBD8, DIPK1A, ENSG00000289544, DR1, ENSG00000223745, GCLM, ARHGAP29-AS1, CNN3, RN7SKP270, PTBP2, PLPPR4, S1PR1, ENSG00000280186, HENMT1, AL160171.1, GPSM2, WDR47, CYB561D1,
AMIGO1, GSTM4, SLC6A17, DENND2D, PPM1J, ENSG00000261595, PHTF1, DCLRE1B, AP4B1, GPHRA, NBPF25P, NUDT17, ENSG00000244619, PEX11B, GNRHR2, TXNIP, H2BC18, ENSG00000289041, CERS2, LYSMD1, ENSG00000163156, CELF3, RORC, CRTC2, CREB3L4,
NUP210L, PBXIP1, ENSG00000289103, MSTO1, DAP3, YY1AP1, SYT11, TMEM79, SMG5, LRRC71, PIGM, TOMM40L, UHMK1, CREG1, SFT2D2, VAMP4, DNM3, PIGC, TEX50, RC3H1, RC3H1-DT, COP1, ENSG00000236021, ASTN1, ENSG00000289432,
TDRD5, ZNF648, ENSG00000228918, LINC01686, SMG7, SMG7-AS1, ENSG00000285847, LOC107985241, ENSG00000237861, CAMSAP2, INAVA, GPR37L1, SLC41A1, PLXNA2, HHAT, ESRRG, GPATCH2, SPATA17, TGFB2, ENSG00000232480, MARK1, MTARC1, ENSG00000286231, ENSG00000227925, NVL,
LOC102723834, EPHX1, MIXL1, ENSG00000275406, STUM, CTSBP1, LOC124904535, GNPAT, FSAF1, EGLN1, DISC1, SIPA1L2, AL360006.1, LOC124904553, LOC124904559, ENSG00000229291, GREM2, CATSPERE, SMYD3, AHCTF1, ZNF669, ENSG00000286747, ZNF496-DT, ENSG00000289728, RNA5SP297,
PFKP, MANCR, AKR1E2, ENSG00000240180, MIR3155A, MIR3155B, LOC105376387, SFMBT2, ENSG00000236420, USP6NL, USP6NL-AS1, UPF2, MINDY3, ST8SIA6-AS1, PLXDC2, LOC124902388, NEBL, ENSG00000231920, AL358780.1, ODAD2, MPP7, ENSG00000282996, SVIL, MTPAP, AL590068.1,
KIF5B, NRP1, ENSG00000283000, ENSG00000285712, AL137026.3, C10orf53, PRKG1, TFAM, ANK3, CDK1, DNAJC12, SRGN, ENSG00000289592, PPP3CB, PPP3CB-AS1, ENSG00000213513, AL450306.1, RN7SL284P, TMEM254, ENSG00000230091, PRXL2A, AL603756.1, OPN4, ENSG00000289258, BMPR1A,
MINPP1, ENSG00000286445, ATAD1, ENSG00000289952, STAMBPL1, LIPA, KIF20B, AL157400.3, RPP30, ANKRD1, HHEX, EXOC6, PDLIM1, ENTPD1, BLNK, TLL2, LCOR, ENSG00000237169, HPS1, HPS1-AS1, ENSG00000289758, NKX2-3, ENTPD7, AL133353.1, BLOC1S2,
KAZALD1-DT, KAZALD1, ARMH3, ACTR1A, CFAP58, CFAP58-DT, SORCS3-AS1, ADD3, ADD3-AS1, ZDHHC6, VTI1A, LOC107984273, SHTN1, AC023283.1, SLC18A2, SLC18A2-AS1, WDR11, WDR11-DT, AC063960.1, HMX3, BCCIP, DOCK1, BNIP3, AL451069.2, ENSG00000289039,
ENSG00000289633, ENSG00000289568, LMNTD2-AS1, CDHR5, CEND1, POLR2L, TSPAN4, ENSG00000287935, PHLDA2, RHOG, OR51E2, SMPD1, ZNF215, AC087280.2, ZNF214, CYB5R2, RIC3, RIC3-DT, AKIP1, IPO7, AMPD3, MICAL2, BTBD10, PDE3B, CYP2R1,
CALCB, USH1C, ENSG00000254966, ZDHHC13, E2F8, NAV2, ANO3, ENSG00000254819, BBOX1, CCDC34, MIR8087, ENSG00000242353, RCN1, PRRG4, ENSG00000284969, LINC02722, CAPRIN1, LOC101929918, ELF5, ENSG00000255427, APIP, TTC17, AC087276.2, ACCS, SYT13
